# GOBP_RNA_STABILIZATION

Organism: Homo sapiens
Source: MSigDB 2026.2.Hs, GO biological process

RNA stabilization

Members (92):
- ADARB2 (adenosine deaminase RNA specific B2 (inactive))
- ANGEL2 (angel homolog 2)
- ARID5A (AT-rich interaction domain 5A)
- AXIN2 (axin 2)
- BCLAF1 (BCL2 associated transcription factor 1)
- BOLL (boule RNA binding protein)
- CIRBP (cold inducible RNA binding protein)
- CRYZ (crystallin zeta)
- CSDE1 (cold shock domain containing E1)
- DAZ1 (deleted in azoospermia 1)
- DAZ2 (deleted in azoospermia 2)
- DAZ3 (deleted in azoospermia 3)
- DAZ4 (deleted in azoospermia 4)
- DAZL (deleted in azoospermia like)
- DHX36 (DEAH-box helicase 36)
- DHX9 (DExH-box helicase 9)
- DKC1 (dyskerin pseudouridine synthase 1)
- DND1 (DND microRNA-mediated repression inhibitor 1)
- E2F1 (E2F transcription factor 1)
- EIF4ENIF1 (eukaryotic translation initiation factor 4E nuclear import factor 1)
- ELAVL1 (ELAV like RNA binding protein 1)
- ELAVL4 (ELAV like RNA binding protein 4)
- FAM76B (family with sequence similarity 76 member B)
- FBLL1 (fibrillarin like rRNA 2'-O-methyltransferase 1)
- FUS (FUS DNA/RNA binding protein)
- GDNF (glial cell derived neurotrophic factor)
- HNRNPA0 (heterogeneous nuclear ribonucleoprotein A0)
- HNRNPC (heterogeneous nuclear ribonucleoprotein C)
- HNRNPD (heterogeneous nuclear ribonucleoprotein D)
- HNRNPU (heterogeneous nuclear ribonucleoprotein U)
- IGF2BP1 (insulin like growth factor 2 mRNA binding protein 1)
- IGF2BP2 (insulin like growth factor 2 mRNA binding protein 2)
- IGF2BP3 (insulin like growth factor 2 mRNA binding protein 3)
- IKBKE (inhibitor of nuclear factor kappa B kinase subunit epsilon)
- IREB2 (iron responsive element binding protein 2)
- L1TD1 (LINE1 type transposase domain containing 1)
- LARP1 (La ribonucleoprotein 1, translational regulator)
- LARP1B (La ribonucleoprotein 1B)
- LARP4B (La ribonucleoprotein 4B)
- MAPK14 (mitogen-activated protein kinase 14)
- MAPKAPK2 (MAPK activated protein kinase 2)
- MEIOC (meiosis specific with coiled-coil domain)
- METTL1 (methyltransferase 1, tRNA methylguanosine)
- METTL14 (methyltransferase 14, N6-adenosine-methyltransferase non-catalytic subunit)
- METTL16 (methyltransferase 16, RNA N6-adenosine)
- METTL3 (methyltransferase 3, N6-adenosine-methyltransferase complex catalytic subunit)
- METTL4 (methyltransferase 4, N6-adenosine)
- MYD88 (MYD88 innate immune signal transduction adaptor)
- NAF1 (nuclear assembly factor 1 ribonucleoprotein)
- NICOL1 (NELL2 interacting cell ontogeny regulator 1)
- NOCT (nocturnin)
- NRDE2 (NRDE-2, necessary for RNA interference, domain containing)
- NSUN2 (NOP2/Sun RNA methyltransferase 2)
- PABPC1 (poly(A) binding protein cytoplasmic 1)
- PAIP1 (poly(A) binding protein interacting protein 1)
- PARN (poly(A)-specific ribonuclease)
- PHAX (phosphorylated adaptor for RNA export)
- PNN (pinin, desmosome associated protein)
- PRRC2A (proline rich coiled-coil 2A)
- PRRC2B (proline rich coiled-coil 2B)
- QKI (QKI, KH domain containing RNA binding)
- RBM24 (RNA binding motif protein 24)
- RBM38 (RNA binding motif protein 38)
- RBM47 (RNA binding motif protein 47)
- RNH1 (ribonuclease/angiogenin inhibitor 1)
- SLC11A1 (solute carrier family 11 member 1)
- SNIP1 (Smad nuclear interacting protein 1)
- SNW1 (SNW domain containing 1)
- SRSF1 (serine and arginine rich splicing factor 1)
- SYNCRIP (synaptotagmin binding cytoplasmic RNA interacting protein)
- TAF15 (TATA-box binding protein associated factor 15)
- TARDBP (TAR DNA binding protein)
- TENT4A (terminal nucleotidyltransferase 4A)
- TENT4B (terminal nucleotidyltransferase 4B)
- TENT5A (terminal nucleotidyltransferase 5A)
- TENT5B (terminal nucleotidyltransferase 5B)
- TENT5C (terminal nucleotidyltransferase 5C)
- TENT5D (terminal nucleotidyltransferase 5D)
- THORLNC (testis associated oncogenic lncRNA)
- THRAP3 (thyroid hormone receptor associated protein 3)
- TIRAP (TIR domain containing adaptor protein)
- TRAF2 (TNF receptor associated factor 2)
- TRAF3IP2 (TRAF3 interacting protein 2)
- TRAF5 (TNF receptor associated factor 5)
- TRDMT1 (tRNA aspartic acid methyltransferase 1)
- VIP (vasoactive intestinal peptide)
- YBX1 (Y-box binding protein 1)
- YBX3 (Y-box binding protein 3)
- ZAR1 (zygote arrest 1)
- ZC3H14 (zinc finger CCCH-type containing 14)
- ZCCHC17 (zinc finger CCHC-type containing 17)
- ZFP36 (ZFP36 zinc finger CCCH-type)

Exact source: GO:0043489
